# quinol-cytochrome-c reductase activity

Organism: Caenorhabditis elegans
Source: Gene Ontology annotations
Aspect: molecular function
Evidence codes: IBA biological aspect of ancestor; IEA electronic annotation

Enables the transfer of a solute or solutes from one side of a membrane to the other according to the reaction: a quinol + 2 Fe(III)-cytochrome c = a quinone + 2 Fe(II)-cytochrome c + 2 H+(out).

Genes annotated directly (3):
- CYTB (cytochrome b): contributes to, IBA
- isp-1 (Cytochrome b-c1 complex subunit Rieske, mitochondrial): enables, IEA
- cyc-1 (Cytochrome c domain-containing protein): enables, IBA

Identifier: GO:0008121
Parent terms: is a electron transfer activity; is a proton transmembrane transporter activity; is a oxidoreduction-driven active transmembrane transporter activity; is a oxidoreductase activity, acting on diphenols and related substances as donors; is a active monoatomic ion transmembrane transporter activity
